outer acrosomal membrane
Homo sapiens, Gene Ontology annotations

The acrosomal membrane region that underlies the plasma membrane of the sperm. This membrane fuses with the sperm plasma membrane as part of the acrosome reaction.

Identifier: GO:0002081
Parent terms: is a cytoplasmic vesicle membrane; part of acrosomal membrane
Aspect: cellular component
Evidence codes: IBA biological aspect of ancestor; IDA direct assay; IEA electronic annotation; ISS sequence or structural similarity

Genes annotated directly (4):
- EQTN (equatorin): is active in, IBA | located in, ISS; IEA
- FAM170B (family with sequence similarity 170 member B): located in, ISS; IEA
- SPACA4 (sperm acrosome associated 4): located in, IDA PMID:37377732; IEA
- TEKT3 (tektin 3): located in, IEA
